# ZMYND8 (zinc finger MYND-type containing 8)

Organism: Homo sapiens
Source: TransmiR v3, ChIP-seq

Level 1: binding at a predicted promoter (107):
- hsa-mir-4256
- hsa-mir-4435-1
- hsa-mir-4716
- hsa-mir-6825
- hsa-mir-1296
- hsa-mir-1302-3
- hsa-mir-3153
- hsa-mir-181c
- hsa-mir-6077
- hsa-mir-4763
- hsa-mir-4758
- hsa-mir-6829
- hsa-mir-3614
- hsa-mir-6786
- hsa-mir-8057
- hsa-mir-4296
- hsa-mir-4669
- hsa-mir-640
- hsa-mir-5696
- hsa-let-7f-1
- hsa-mir-4488
- hsa-mir-6837
- hsa-mir-33b
- hsa-mir-151b
- hsa-mir-12130
- hsa-mir-6741
- hsa-mir-6724-3
- hsa-mir-3166
- hsa-mir-5192
- hsa-mir-5188
- hsa-mir-3619
- hsa-mir-658
- hsa-mir-335
- hsa-mir-5692c-2
- hsa-mir-12119
- hsa-mir-5093
- hsa-mir-943
- hsa-mir-92b
- hsa-mir-4259
- hsa-mir-4802
- hsa-let-7b
- hsa-mir-5684
- hsa-mir-26a-1
- hsa-mir-9-2
- hsa-mir-4644
- hsa-mir-12128
- hsa-mir-340
- hsa-mir-548aq
- hsa-mir-4678
- hsa-mir-4713
- hsa-mir-12136
- hsa-mir-1303
- hsa-mir-491
- hsa-mir-29b-2
- hsa-mir-7976
- hsa-mir-4309
- hsa-mir-6752
- hsa-mir-4737
- hsa-mir-21
- hsa-mir-564
- hsa-mir-554
- hsa-mir-3648-1
- hsa-mir-3171
- hsa-let-7a-3
- hsa-mir-181d
- hsa-mir-6757
- hsa-mir-7854
- hsa-mir-1227
- hsa-mir-4706
- hsa-mir-3202-1
- hsa-mir-6090
- hsa-mir-486-1
- hsa-mir-8089
- hsa-mir-4260
- hsa-mir-9898
- hsa-mir-6504
- hsa-mir-10401
- hsa-mir-320b-1
- hsa-mir-9-3
- hsa-mir-4520-2
- hsa-mir-3912
- hsa-mir-4793
- hsa-mir-4522
- hsa-let-7a-1
- hsa-mir-3137
- hsa-mir-4741
- hsa-mir-4796
- hsa-mir-661
- hsa-mir-628
- hsa-mir-3150b
- hsa-mir-29c
- hsa-mir-4285
- hsa-mir-3940
- hsa-mir-6516
- hsa-mir-6789
- hsa-let-7d
- hsa-mir-6724-1
- hsa-mir-942
- hsa-mir-1199
- hsa-mir-10525
- hsa-mir-4715
- hsa-mir-4712
- hsa-mir-568
- hsa-mir-6777
- hsa-mir-10522
- hsa-mir-4292
- hsa-mir-345

Level 2: binding at a promoter supported by high-throughput data (81):
hsa-let-7i, hsa-mir-1266, hsa-mir-1278, hsa-mir-1285-1, hsa-mir-1288, hsa-mir-1293, hsa-mir-1306, hsa-mir-146a, hsa-mir-148a, hsa-mir-1539, hsa-mir-155, hsa-mir-1908, hsa-mir-196b, hsa-mir-2277, hsa-mir-2909, hsa-mir-3121, hsa-mir-3142, hsa-mir-3146, hsa-mir-3150a, hsa-mir-3163, hsa-mir-3173, hsa-mir-3618, hsa-mir-3621, hsa-mir-3651, hsa-mir-3656,
hsa-mir-3662, hsa-mir-3680-1, hsa-mir-3680-2, hsa-mir-4257, hsa-mir-4448, hsa-mir-4470, hsa-mir-4485, hsa-mir-4498, hsa-mir-4503, hsa-mir-4504, hsa-mir-4515, hsa-mir-4519, hsa-mir-4677, hsa-mir-4723, hsa-mir-4727, hsa-mir-4738, hsa-mir-4742, hsa-mir-4744, hsa-mir-4751, hsa-mir-4756, hsa-mir-4760, hsa-mir-5000, hsa-mir-5001, hsa-mir-5006, hsa-mir-5009,
hsa-mir-5089, hsa-mir-5094, hsa-mir-544b, hsa-mir-548ar, hsa-mir-562, hsa-mir-567, hsa-mir-5695, hsa-mir-584, hsa-mir-591, hsa-mir-6070, hsa-mir-625, hsa-mir-626, hsa-mir-630, hsa-mir-6502, hsa-mir-6512, hsa-mir-659, hsa-mir-664a, hsa-mir-6728, hsa-mir-6734, hsa-mir-6775, hsa-mir-6780a, hsa-mir-6780b, hsa-mir-6781, hsa-mir-6840, hsa-mir-6844,
hsa-mir-6846, hsa-mir-6866, hsa-mir-6875, hsa-mir-6882, hsa-mir-7110, hsa-mir-762
